Organism: Homo sapiens
Source: GenCC gene-disease validity submissions

Genes (1):
- TBX18 (T-box transcription factor 18): moderate (autosomal dominant, Ambry Genetics); limited (unknown, Labcorp Genetics (formerly Invitae)) PMID:222810 PMID:248118; strong (autosomal dominant, PanelApp Australia) PMID:26235987; strong (autosomal dominant, G2P) PMID:26235987

Disease: congenital anomalies of kidney and urinary tract 2
Identifier: MONDO:0027676
